Organism: Macaca mulatta
Source: Gene Ontology annotations
Aspect: biological process
Evidence codes: IBA biological aspect of ancestor; IEA electronic annotation; ISS sequence or structural similarity

Genes annotated directly (3):
- GCG (glucagon): involved in, IBA; IEA
- drb1: involved in, ISS
- C2CD2L (C2CD2 like): involved in, IBA; IEA

Genes annotated directly: involved in, IEA (11):
ALDOA, CACNA2D1, LOC694289, MLXIPL, NR1H4, PLA2G6, PPP3CB, RAC1, RFX6, SLC2A2, TRPM5

GO term: positive regulation of insulin secretion involved in cellular response to glucose stimulus
Any process that increases the frequency, rate or extent of the regulated release of insulin that contributes to the response of a cell to glucose.
Identifier: GO:0035774
Synonyms: positive regulation of insulin secretion in response to glucose
Parent terms: is a positive regulation of insulin secretion; is a regulation of insulin secretion involved in cellular response to glucose stimulus
Regulates: positively regulates insulin secretion involved in cellular response to glucose stimulus
